# GOMF_GUANYL_NUCLEOTIDE_BINDING

Organism: Mus musculus
Source: MSigDB 2026.2.Mm, GO molecular function

guanyl nucleotide binding

Members (359):
Rab11a, Gimd1, Rab1b, Rac2, Septin6, Mfn2, Rhot2, Mief1, Rab38, Rab39b, Rhoj, Gimap1, Rasd1, Cnga3, Gmppb, Rab32, Septin1, Rem2, Rala, Nkiras2, Rab5c, Arl9, Rab27a, Rergl, Rap2b,
Rab6b, Srp54a, Gnat1, Atl1, Hras, Gnaz, Rasl10b, Septin5, Rab29, Iigp1c, Suclg1, Agap3, Arhgap35, Gvin1, Hsp90aa1, Rras2, Ifi47, Dnm2, Cdc42, Septin2, Gnat2, Gimap9, Rab36, Samhd1, Arl5b,
Cnga2, Pde11a, Bms1, Gnl3l, Gbp4, Irgm1, Dync1li1, Arl2, Rnf112, Rab3c, Rasl10a, Nme3, Gna13, Cplane2, Hsp90ab1, Rab33b, Rab17, Rab39, Rap1a, Tubal3, Srpra, Rab4b, Drg1, Anxa6, Rab3b,
Mtg2, Gna12, Rab9b, Gbp10, Diras2, Gm12185, Rraga, Gem, Rrad, Arl3, Gtpbp2, Gnai2, Sar1a, Pde6g, Eif2b1, Prps1, Atl3, Arf5, Gimap3, Gbp8, Rnd1, Tubb4a, Arl6, Hbs1l, Arf6,
Rab2b, Rasl12, Septin9, Rab35, Kras, Rab3d, Diras1, Trim23, Gspt2, Rab23, Rabl2, Rhou, Arl10, Mras, 1700009N14Rik, Eral1, Agap2, Arl15, Gbp9, Ran, Tgtp2, Arl4a, Srl, Igtp, Hcar2,
Rab1a, Prps2, Gbp2b, Gbp2, Guf1, Arl13a, Rnd2, Tube1, Rab9, Rabl3, Mrgpra1, Mpped2, Rab11b, Rab25, Rasef, Dnm1l, Nras, Rhoh, Pck1, Gtpbp4, Rab34, Eef2, Rac1, Gch1, Tgtp1,
Gtpbp8, Ehd2, Gm266, Septin12, Tuba4a, Rhog, Srp54c, Rab42, Rab26, Eif5b, Rhot1, Gna15, Rab5b, Gnal, Gimap7, Septin8, Ehd4, Tuba1a, Mfhas1, Gm45837, Arl5a, Arl1, Arf1, Gimap8, Adss2,
Rigi, Mfn1, Rragc, Rab15, Mtg1, Rab24, Atl2, Lrrk2, Arl11, Glud1, Ucp2, Arl5c, Arl8a, Arfrp1, Rab13, Septin11, Rhob, Rab44, Tufm, Tubg1, Rab19, Rab43, Rab14, Noa1, Rhof,
Drg2, Rhoc, Prps1l3, Rab31, Gimap6, Dnm3, Rap2c, Gm4841, Rab6a, Gnai3, Eftud2, Cracr2a, Irgm2, Rap2a, Eras, Agap1, Rasl11a, Rab10, Eef1a1, Rab21, Gnat3, Fkbp4, Eef1a2, Arf4, Rem1,
Adss1, Rab2a, Rab22a, Septin7, H1f4, Dnm1, Mmaa, Rit1, Efl1, Cnga4, Rasl2-9, Rasd2, Rac3, Tubd1, Gna11, 9930111J21Rik1, Gbp5, Sting1, Opa1, Arl13b, Tgm2, Rasl11b, Gtpbp6, Gnas, Rhebl1,
Rhobtb2, Gimap5, Rab40c, Rab33a, Eif2s3y, Rab5a, Nme1, Gnl1, Arl4d, Rhod, Gspt1, Gbp3, Prkg1, Tubb2a, Septin4, Rab30, Rit2, Irgc, Rab20, Tuba8, Arl4c, Arf3, Gbp7, Rhobtb1, Rab8b,
Arl8b, Rhov, Nkiras1, Rhoq, Slc19a1, Sar1b, Gnai1, Gna14, Rabl6, Gtpbp10, Arf2, Tubb3, Tubg2, Rnd3, Ucp1, Gnl2, Rragb, Cngb3, Rab40b, Tubb5, Dnajc27, Mtif2, Insr, Ehd3, Lsg1,
Pip4k2b, Eif2s3x, Septin3, Rab27b, Rhoa, Ift27, Eefsec, Gtpbp1, Rab7b, Arl16, Iigp1, Rab8a, Rab18, Rab3a, Gfm2, Nme2, Rerg, Gnao1, Rheb, Ehd1, Tubb2b, Tubb4b, F830016B08Rik, Gnl3, Rap1b,
Cngb1, Rab28, Pde6h, Cnga1, Rab4a, Gimap4, Rragd, Gbp6, Pde5a, Pck2, Gnaq, Tuba1c, Gfm1, Urgcp, Gm5431, Tubb6, Tuba1b, Suclg2, Eif2b2, Ralb, Ola1, Srprb, Arl14, Nmur2, Septin10,
Rab7, Rras, Tubb1, Thg1l, Gtpbp3, Septin14, Rab37, 4930544G11Rik, Rab12

Exact source: GO:0019001
